# CAMKK-AMPK signaling cascade

Organism: Bos taurus
Source: Gene Ontology annotations
Aspect: biological process
Evidence codes: IEA electronic annotation

The series of molecular signals in which calmodulin-dependent protein kinase activity enabled by a CAMKK directly activates an AMPK. The cascade begins with calmodulin binding calcium which in turn binds CAMKK enabling its calmodulin-dependent protein kinase activity. The cascade ends with AMP-activated protein kinase activity.

Genes annotated directly (1):
- CAMKK2 (calcium/calmodulin dependent protein kinase kinase 2): involved in, IEA

Identifier: GO:0061762
Parent terms: is a calcium-mediated signaling
